Organism: Mus musculus
Source: Gene Ontology annotations
Aspect: molecular function
Evidence codes: IDA direct assay; IEA electronic annotation; ISO sequence orthology

Genes annotated directly (4):
- Agrn (agrin): enables, IDA (occurs in regular ventricular cardiac myocyte; has input Atp1a3; occurs in sarcolemma; has input Atp1a3; occurs in brain) PMID:19376779
- Calm2 (calmodulin 2): enables, IDA (has input Slc24a4; part of negative regulation of calcium ion export across plasma membrane; occurs in brain) PMID:33199372
- Pcsk9 (proprotein convertase subtilisin/kexin type 9): enables, IEA; ISO
- Pln (phospholamban): enables, IEA; ISO

Further genes annotated to more specific terms (54):
Ano9, Bcl2, Calm1, Calm3, Camk2d, Cav1, Cav3, Cftr, Commd1, Ddi2, Ensa, Fkbp1b, Gstm7, Hamp, Hamp2, Itpr1, Kcna5, Kcne4, Kcnk2, Lamp1, Lamp2, Lynx1, Mcub, Micu1, Nedd4,
Nedd4l, Oxsr1, Pacsin3, Phpt1, Prkaca, Prkacb, Rack1, Rrad, Scn1b, Scn3b, Slc15a1, Slc30a1, Stk39, Stom, Stoml1, Stoml3, Stx1a, Stx7, Stx8, Tmc7, Tnni3, Vamp8, Vti1b, Wnk1, Wnk2,
Wnk3, Wnk4, Wwp2, Ywhae

GO term: transporter inhibitor activity
Binds to and stops, prevents, or reduces the activity of a transporter.
Identifier: GO:0141110
Parent terms: is a molecular function inhibitor activity; is a transporter regulator activity
Child terms with annotated genes: channel inhibitor activity (54); iron ion transmembrane transporter inhibitor activity (2)
